# death receptor activity

Organism: Homo sapiens
Source: Harmonizome dataset GO Molecular Function Annotations 2023
Set type: molecular function
Association: gene-molecular function associations from curated gene annotations
Measurement: association by literature curation

Combining with an extracellular messenger (called a death ligand), and transmitting the signal from one side of the plasma membrane to the other to initiate apoptotic or necrotic cell death. (Gene Ontology, GO_0005035)

Genes (12):
TNFRSF19, TNFRSF25, TNFRSF10B, TNFRSF1B, TNFRSF11A, EDA2R, FAS, TNFRSF10A, TNFRSF14, TNFRSF4, TNFRSF1A, NGFR

Link: http://amigo.geneontology.org/amigo/term/GO:0005035
